Gene set: mpc1
Species: Homo sapiens
Database: Harmonizome dataset GeneRIF Biological Term Annotations
Description: mitochondrial pyruvate carrier 1. The protein encoded by this gene is part of an MPC1/MPC2 heterodimer that is responsible for transporting pyruvate into mitochondria. The encoded protein is found in the inner mitochondrial membrane. Defects in this gene are a cause of mitochondrial pyruvate carrier deficiency. Several transcript variants, some protein coding and one non-protein coding, have been found for this gene. [provided by RefSeq, Aug 2012] (NCBI Entrez Gene Database, 51660)
Set type: biological term
Association: gene-biological term associations from literature-supported statements describing functions of genes
Measurement: association by literature curation

Genes (3):
FCGR2B, MPC2, MPC1
